Organism: Drosophila melanogaster
Source: Gene Ontology annotations
Aspect: biological process
Evidence codes: IMP mutant phenotype

Genes annotated directly (2):
- park (parkin): involved in, IMP PMID:28435104
- Pink1 (PTEN-induced putative kinase 1): involved in, IMP PMID:28435104

GO term: positive regulation of neuronal action potential
Any process that activates or increases the frequency, rate or extent of neuronal action potential.
Identifier: GO:1904457
Synonyms: up regulation of neuronal action potential; up-regulation of neuronal action potential; upregulation of neuronal action potential
Parent terms: is a positive regulation of action potential; is a positive regulation of transmission of nerve impulse; is a regulation of neuronal action potential
Regulates: positively regulates neuronal action potential
